Organism: Caenorhabditis elegans
Source: Gene Ontology annotations
Aspect: biological process
Evidence codes: IBA biological aspect of ancestor; IMP mutant phenotype

Genes annotated directly (5):
- hcp-4 (HoloCentric chromosome binding Protein): involved in, IMP PMID:11402065
- air-1 (Aurora kinase): involved in, IMP PMID:21572421
- rsa-1 (Serine/threonine-protein phosphatase 2A regulatory subunit rsa-1): involved in, IMP PMID:23336080
- hcp-3 (Histone H3-like centromeric protein hcp-3): involved in, IMP PMID:11402065
- tpxl-1 (TPX2 domain-containing protein): involved in, IMP PMID:16054030

Genes annotated directly: involved in, IBA (6):
- maph-9 (Protein maph-9)
- bmk-1 (Kinesin-like protein)
- cls-1 (Protein CLASP-1)
- klp-15 (Kinesin motor domain-containing protein)
- cls-3 (Protein CLASP-3)
- cls-2 (Protein CLASP-2;TOG domain-containing protein)

Further genes annotated to more specific terms (7):
air-2 bir-1 cdc-14 csc-1 cyk-4 spd-1 zen-4

GO term: mitotic spindle assembly
Mitotic bipolar spindle assembly begins with spindle microtubule nucleation from the separated spindle pole body, includes spindle elongation during prometaphase, and is complete when all kinetochores are stably attached the spindle, and the spindle assembly checkpoint is satisfied.
Identifier: GO:0090307
Synonyms: spindle assembly involved in mitosis
Parent terms: is a mitotic spindle organization; is a spindle assembly; part of mitotic sister chromatid segregation
Child terms with annotated genes: mitotic spindle midzone assembly (8); mitotic spindle formation (spindle phase one) (1)
